# GO0042136 neurotransmitter biosynthetic process

Organism: Mus musculus
Source: miEAA, miRWalk GO mature

microRNAs (4):
mmu-let-7b-5p, mmu-miR-149-5p, mmu-miR-362-5p, mmu-miR-340-5p
